Dual-specificity tyrosine-phosphorylation regulated kinase 4 (DYRK4)
Therapeutic Target Database, literature-reported target

Gene: DYRK4
Synonyms: Dual specificity tyrosine-phosphorylation-regulated kinase 4
Class: Kinase
EC number: EC 2.7.12.1
Function: Possible non-essential role in spermiogenesis.

Drugs by highest clinical status
Investigative: leucettine L41 (inhibitor)
